Organism: Saccharomyces cerevisiae S288C
Source: Alliance of Genome Resources disease annotations
Evidence codes: IEA electronic annotation

Associated genes (1):
- CWC24 (U2-type spliceosomal complex subunit CWC24): implicated via orthology, IEA based on RNF113A (Hsa)

Disease: nonphotosensitive trichothiodystrophy 5
A nonphotosensitive trichothiodystrophy characterized by sparse and brittle hair, facial dysmorphism, global developmental delays, growth deficiency, hypogonadism, and structural brain abnormalities that has material basis in hemizygous mutation in the RNF113A gene on chromosome Xq24.
Identifier: DOID:0111868
Synonyms: RNF113A-RELATED CONDITION; TTD5
Parent terms: is a X-linked dominant disease; is a nonphotosensitive trichothiodystrophy
